Organism: Homo sapiens
Source: Harmonizome dataset HMDB Metabolites of Enzymes
Set type: metabolite
Association: protein-metabolite associations by manual literature curation
Measurement: association by literature curation

Genes (34):
- PLB1 (phospholipase B1)
- P4HB (prolyl 4-hydroxylase subunit beta)
- MOGAT3 (monoacylglycerol O-acyltransferase 3)
- MGLL (monoglyceride lipase)
- APOA4 (apolipoprotein A4)
- MTTP (microsomal triglyceride transfer protein)
- CPT2 (carnitine palmitoyltransferase 2)
- SLC27A1 (solute carrier family 27 member 1)
- MOGAT1 (monoacylglycerol O-acyltransferase 1)
- APOC3 (apolipoprotein C3)
- LIPG (lipase G, endothelial type)
- LIPF (lipase F, gastric type)
- CPT1A (carnitine palmitoyltransferase 1A)
- APOB (apolipoprotein B)
- APOA5 (apolipoprotein A5)
- LIPE (lipase E, hormone sensitive type)
- DGAT2 (diacylglycerol O-acyltransferase 2)
- CETP (cholesteryl ester transfer protein)
- LIPC (lipase C, hepatic type)
- DGAT1 (diacylglycerol O-acyltransferase 1)
- PNLIP (pancreatic lipase)
- MOGAT2 (monoacylglycerol O-acyltransferase 2)
- PNLIPRP2 (pancreatic lipase related protein 2 (gene/pseudogene))
- CD36 (CD36 molecule (CD36 blood group))
- LIPA (lipase A, lysosomal acid type)
- APOA1 (apolipoprotein A1)
- PNPLA4 (patatin like domain 4, phospholipase and triacylglycerol lipase)
- LPL (lipoprotein lipase)
- CPT1B (carnitine palmitoyltransferase 1B)
- CES1 (carboxylesterase 1)
- PNLIPRP1 (pancreatic lipase related protein 1)
- PNPLA3 (patatin like domain 3, 1-acylglycerol-3-phosphate O-acyltransferase)
- APOE (apolipoprotein E)
- CEL (carboxyl ester lipase)

Gene list: TG(18:4(6Z,9Z,12Z,15Z)/o-18:0/22:5(7Z,10Z,13Z,16Z,19Z))
Link: http://www.hmdb.ca/metabolites/HMDB55534
